Organism: Homo sapiens
Source: Enrichr library Rummagene transcription factors
Set type: gene sets mined from supplementary tables of open-access papers
Resource: https://rummagene.com/

Genes (13):
SOX9, NR6A1, DMRT3, DMRT2, GZF1, HOXA4, HOXA1, HOXA3, HMX1, POU6F1, PHOX2A, EMX2, PHOX2B

Gene set: PMC9928866-Table1.DOCX-12-SOX6 2 SOX6
Study: PMC9928866
